Organism: Pseudomonas aeruginosa PAO1
Source: Gene Ontology annotations
Aspect: biological process
Evidence codes: IBA biological aspect of ancestor; IEA electronic annotation; IMP mutant phenotype

Genes annotated directly (4):
- fahA (fumarylacetoacetase): involved in, IBA
- hmgA (homogentisate 1,2-dioxygenase): involved in, IEA
- hpd (4-hydroxyphenylpyruvate dioxygenase): involved in, IBA
- phhC (aromatic amino acid aminotransferase): involved in, IMP PMID:9846749

GO term: L-tyrosine catabolic process
The chemical reactions and pathways resulting in the breakdown of L-tyrosine.
Identifier: GO:0006572
Synonyms: tyrosine breakdown; tyrosine catabolism; tyrosine degradation
Parent terms: is a amino acid catabolic process; is a aromatic amino acid catabolic process; is a proteinogenic amino acid catabolic process
